# smooth endoplasmic reticulum

Organism: Homo sapiens
Source: Gene Ontology annotations
Aspect: cellular component
Evidence codes: IBA biological aspect of ancestor; IDA direct assay; IEA electronic annotation; ISS sequence or structural similarity; TAS traceable author statement

The smooth endoplasmic reticulum (smooth ER or SER) has no ribosomes attached to it. The smooth ER is the recipient of the proteins synthesized in the rough ER. Those proteins to be exported are passed to the Golgi complex, the resident proteins are returned to the rough ER and the lysosomal proteins after phosphorylation of their mannose residues are passed to the lysosomes. Glycosylation of the glycoproteins also continues. The smooth ER is the site of synthesis of lipids, including the phospholipids. The membranes of the smooth ER also contain enzymes that catalyze a series of reactions to detoxify both lipid-soluble drugs and harmful products of metabolism. Large quantities of certain compounds such as phenobarbital cause an increase in the amount of the smooth ER.

Genes annotated directly (14):
- RPL10 (ribosomal protein L10): colocalizes with, IDA PMID:10508860
- AQP8 (aquaporin 8): located in, ISS
- RYR1 (ryanodine receptor 1): is active in, IBA | located in, TAS PMID:2298749; IEA
- RYR2 (ryanodine receptor 2): is active in, IBA | located in, IEA
- SLMAP (sarcolemma associated protein): located in, TAS PMID:9405447
- ERP29 (endoplasmic reticulum protein 29): located in, ISS; IEA
- CASQ1 (calsequestrin 1): located in, TAS PMID:7945294
- HYOU1 (hypoxia up-regulated 1): located in, ISS
- APOB (apolipoprotein B): located in, TAS
- RYR3 (ryanodine receptor 3): is active in, IBA
- SYVN1 (synoviolin 1): located in, IDA PMID:16186510
- TH (tyrosine hydroxylase): located in, IDA PMID:12457228
- GBA2 (glucosylceramidase beta 2): located in, TAS PMID:11489889
- PSEN1 (presenilin 1): colocalizes with, IDA PMID:10508860 | located in, IDA PMID:9632714

Genes annotated directly: located in, IEA (6):
HSP90B1, PPIB, GABARAP, JPH4, CALR, DMTN

Further genes annotated to more specific terms (9):
- FTCD (formimidoyltransferase cyclodeaminase)
- NAPEPLD (N-acyl phosphatidylethanolamine phospholipase D)
- STX17 (syntaxin 17)
- TTYH1 (tweety family member 1)
- SVIP (small VCP interacting protein)
- HSD3B1 (hydroxy-delta-5-steroid dehydrogenase, 3 beta- and steroid delta-isomerase 1)
- PGRMC1 (progesterone receptor membrane component 1)
- SLCO1B3-SLCO1B7 (SLCO1B3-SLCO1B7 readthrough)
- HSD3B2 (hydroxy-delta-5-steroid dehydrogenase, 3 beta- and steroid delta-isomerase 2)

Identifier: GO:0005790
Synonyms: SER; smooth ER
Parent terms: is a endoplasmic reticulum
Child terms with annotated genes: smooth endoplasmic reticulum membrane (10)
